AP-1 adaptor complex (GO:0030121)
Caenorhabditis elegans, WormEnrichr library GO Cellular Component AutoRIF

Set type: genes linked to the term through PubMed papers that mention both

Genes (11):
agef-1 arf-1 cil-7 dyn-1 let-23 lin-3 lov-1 ltah-1.1 odr-10 rme-2 unc-101
